short rostral-caudal axis
Mus musculus, Mouse Genome Informatics, Mammalian Phenotype annotations of single-gene genotypes

length reduction or truncation of the axis that runs from the head to the tail of the body

Identifier: MP:0012173
Synonyms: short A-P axis; short anterior-posterior axis; short head-tail axis; short rostro-caudal axis; truncated A-P axis; truncated head-tail axis
Parent terms: is a abnormal rostral-caudal axis patterning

Genes whose perturbation gives this phenotype (17):
- Bmp7 (bone morphogenetic protein 7): Bmp7<tm1.2Dgra>/Bmp7<tm1.2Dgra> PMID:19247966
- Cripto (cripto, EGF-CFC family member): Cripto<tm1Eda>/Cripto<tm1Eda> PMID:9876177
- Fgfr2 (fibroblast growth factor receptor 2): Fgfr2<tm3.1Cxd>/Fgfr2<+> PMID:18242159
- Fn1 (fibronectin 1): Fn1<tm1Hyn>/Fn1<tm1Hyn> PMID:8306876; Fn1<tm2Hyn>/Fn1<tm2Hyn> PMID:8906418; Fn1<tm3Hyn>/Fn1<tm3Hyn> PMID:8906418; 1 more
- Furin (furin, paired basic amino acid cleaving enzyme): Furin<tm1Ajmr>/Furin<tm1Ajmr> PMID:9811571
- Itga5 (integrin alpha 5 (fibronectin receptor alpha)): Itga5<tm1Hyn>/Itga5<tm1Hyn> PMID:7508365
- Lmo2 (LIM domain only 2): Lmo2<tm1Thr>/Lmo2<tm1Thr> PMID:8033210
- Mixl1 (Mix paired-like homeobox): Mixl1<tm1Robb>/Mixl1<tm1Robb> PMID:12117810; Mixl1<tm1.1Robb>/Mixl1<tm1.1Robb> PMID:12117810
- Plpp3 (phospholipid phosphatase 3): Plpp3<tm1Stw>/Plpp3<tm1Stw> PMID:12925589
- Psen1 (presenilin 1): Psen1<tm1Shn>/Psen1<tm1Shn> PMID:9160754; Psen1<tm4.1Shn>/Psen1<tm4.1Shn> PMID:25741723; Psen1<tm5.1Shn>/Psen1<tm5.1Shn> PMID:25741723
- Rpl10a (ribosomal protein L10A): Rpl10a<em2Mbar>/Rpl10a<em2Mbar> PMID:36123354
- Strip1 (striatin interacting protein 1): Strip1<cin>/Strip1<cin> PMID:29203676; Strip1<tm1b(KOMP)Wtsi>/Strip1<tm1b(KOMP)Wtsi> PMID:29203676
- Tcf15 (transcription factor 15): Tcf15<tm1Eno>/Tcf15<tm1Eno> PMID:8955271
- Trim28 (tripartite motif-containing 28): Trim28<chatwo>/Trim28<chatwo> PMID:22110054
- Txnrd1 (thioredoxin reductase 1): Txnrd1<tm1.1Marc>/Txnrd1<tm1.1Marc> PMID:15713651
- Vcl (vinculin): Vcl<tm1Eda>/Vcl<tm1Eda> PMID:9486805
- Zfp568 (zinc finger protein 568): Zfp568<chato>/Zfp568<chato> PMID:18701545; Zfp568<Gt(RRU161)Byg>/Zfp568<Gt(RRU161)Byg> PMID:18701545; Zfp568<Gt(RRU161)Byg>/Zfp568<chato> PMID:18701545
